GO term: regulation of translational elongation
Species: Bos taurus
Database: Gene Ontology annotations
Description: Any process that modulates the frequency, rate, extent or accuracy of translational elongation.
Identifier: GO:0006448
Parent terms: is a regulation of translation
Regulates: regulates translational elongation
Child terms with annotated genes: negative regulation of translational elongation (3); positive regulation of translational elongation (1); regulation of cytoplasmic translational elongation (2); regulation of translational frameshifting (2)
Aspect: biological process
Evidence codes: IEA electronic annotation; ISS sequence or structural similarity

Genes annotated directly (2):
- ALKBH1 (alkB homolog 1, histone H2A dioxygenase): involved in, IEA
- METTL18 (methyltransferase 18, RPL3 N3(tau)-histidine): involved in, ISS

Further genes annotated to more specific terms (5):
SMYD5, AARS1, RACK1, SRP9, SHFL
